Organism: Homo sapiens
Source: miEAA, GO Annotations indirect mature

microRNAs (130):
hsa-miR-1267 hsa-miR-6788-5p hsa-let-7b-5p hsa-miR-6512-3p hsa-miR-30b-3p hsa-miR-4266 hsa-miR-202-3p hsa-miR-1233-3p hsa-miR-6840-3p hsa-miR-6720-5p hsa-miR-5189-5p hsa-miR-4728-5p hsa-miR-383-3p hsa-miR-6783-3p hsa-miR-4478 hsa-miR-367-5p hsa-miR-4779 hsa-miR-7703 hsa-miR-612 hsa-miR-6894-5p hsa-miR-5586-3p hsa-miR-1228-3p hsa-miR-6779-5p hsa-miR-1225-3p hsa-miR-6799-5p
hsa-miR-3689c hsa-miR-7106-5p hsa-miR-4797-5p hsa-miR-198 hsa-miR-3198 hsa-miR-485-5p hsa-miR-508-5p hsa-miR-149-3p hsa-miR-1976 hsa-miR-4534 hsa-miR-4279 hsa-let-7g-5p hsa-miR-498-5p hsa-miR-4421 hsa-miR-3664-5p hsa-miR-4770 hsa-miR-6823-3p hsa-miR-372-5p hsa-let-7d-5p hsa-miR-6852-5p hsa-let-7f-5p hsa-miR-6088 hsa-miR-7162-3p hsa-let-7a-5p hsa-miR-23a-5p
hsa-miR-6742-3p hsa-miR-6514-5p hsa-miR-3689b-3p hsa-miR-1200 hsa-miR-30c-1-3p hsa-miR-651-5p hsa-miR-4708-5p hsa-miR-4309 hsa-miR-6884-5p hsa-miR-939-3p hsa-miR-371a-5p hsa-miR-196a-3p hsa-miR-6727-3p hsa-miR-5000-5p hsa-miR-6794-3p hsa-let-7e-5p hsa-miR-3187-5p hsa-miR-1343-3p hsa-miR-7977 hsa-miR-6807-5p hsa-miR-4695-5p hsa-miR-562 hsa-miR-665 hsa-miR-6748-3p hsa-miR-6860
hsa-miR-3135a hsa-miR-759 hsa-let-7c-5p hsa-miR-6869-5p hsa-miR-8082 hsa-miR-1304-3p hsa-miR-1292-3p hsa-miR-3929 hsa-miR-3912-5p hsa-miR-4639-3p hsa-miR-6883-5p hsa-miR-143-3p hsa-miR-661 hsa-miR-4294 hsa-miR-125b-5p hsa-miR-5000-3p hsa-miR-4433a-3p hsa-miR-887-5p hsa-miR-544b hsa-miR-6829-3p hsa-miR-4252 hsa-miR-6755-3p hsa-miR-3689a-3p hsa-miR-342-3p hsa-miR-4324
hsa-miR-4722-3p hsa-miR-4284 hsa-miR-616-5p hsa-miR-890 hsa-miR-1285-3p hsa-miR-4458 hsa-miR-98-5p hsa-miR-30c-2-3p hsa-miR-4793-3p hsa-miR-373-5p hsa-miR-6791-3p hsa-miR-1273h-5p hsa-miR-5699-3p hsa-miR-6785-5p hsa-miR-23b-5p hsa-miR-129-5p hsa-miR-7160-5p hsa-miR-766-3p hsa-miR-4500 hsa-miR-1289 hsa-let-7i-5p hsa-miR-6780a-5p hsa-miR-8055 hsa-miR-371b-5p hsa-miR-24-3p
hsa-miR-2114-3p hsa-miR-6849-3p hsa-miR-6747-3p hsa-miR-4445-5p hsa-miR-4436a

microRNA set: regulation of lymphocyte differentiation (GO:0045619)
